Mesenchymal cells, Colon
Mus musculus, singleCellBase

Subtypes: Putative myofibroblast; Subepithelial mesenchymal cells
Papers: GLI1-expressing mesenchymal cells form the essential Wnt-secreting niche for colon stem cells
Tissue: Colon

Markers, PMID 29875413 (3):
Vim, Acta2, Myh11

Markers, PMID 29875413 (3):
Acta2, Vim, Foxl1
